3-Phosphoglycerate Dehydrogenase Deficiency
Mus musculus, SMPDB, Enrichment Map gene sets

Identifier: SMP0000721
Note: members projected from human orthologs

Genes (24):
Agxt, Alas1, Aldh2, Amt, Cth, Dld, Dmgdh, Gamt, Gars1, Gatm, Gcat, Gldc, Glyctk, Gnmt, Maoa, Phgdh, Psat1, Psph, Sardh, Sars1, Sds, Shmt1, Shmt2, Srr
